# MP_LYMPHEDEMA

Organism: Mus musculus
Source: MSigDB 2026.2.Mm, Mammalian Phenotype Ontology

abnormal swelling in the soft tissues of the limbs, or less often the trunk, caused by the buildup of lymph fluid

Members (11):
Flt4, Pdpn, Ptpn14, Adm, Foxc2, Gjb2, Ramp2, Calcrl, Vegfc, Cdh5, Svep1

Exact source: MP:0003390
